Temporal association areas, layer 6a
Mus musculus, Enrichr library Allen Brain Atlas

Set type: genes expressed above or below the brain average in a brain structure
Resource: http://www.brain-map.org/

Up-regulated or higher (301):
Grp, Abca6, Abhd14b, Adam17, Adam7, Adamts9, Adh5, Afg2a, Afg3l2, Agbl1, Agbl4, Ager, Akap1, Akirin1, Alg6, Ammecr1l, Anapc7, Angpt1, Ankra2, Apbb1, Apbb1ip, Arf4, Arfip2, Arhgap19, Arhgap26,
Arid4b, Arx, Atf7, Baiap2l2, Bmal2, Bmp4, Bmp8a, Bnip3l, C16ORF92, C19ORF81, C1ORF177, C1ORF210, C9ORF114, Cables1, Camk1, Camk1g, Casp7, Cav2, Ccl4, Ccl5, Ccn1, Ccnc, Cd300lb, Cd44, Cdca2,
Cdipt, Cdk15, Cdrt4, Cebpa, Cercam, Chac1, Chek1, Chek2, Churc1, Cldn17, Cldn9, Cnnm3, Cnpy4, Col5a1, Cpped1, Crk, Cth, Ctsg, Cxcr1, Ahrr, Cyp8b1, Dbt, Dcaf11, Dcaf5, Ddx25,
Ddx42, Dnajb8, Dnajc8, Dr1, Drc4, Dzip3, Eci2, Eed, Eeig1, Efhb, Efhd2, Elf2, Ephb6, Ergic1, Esrp1, Fam174a, Fbf1, Fbrs, Ferd3l, Fgf9, Fhip1b, Fkrp, Ftsj3, Gart, Gcc1,
Gdf5, Glis1, Glod4, Glt8d1, Gmpr2, Gng12, Gng2, Gnl2, Gnpnat1, Gosr1, Gpbar1, Gpd2, Gpr21, Grm3, Grpr, Gtpbp6, Hand1, Haus2, Hcrt, Herc4, Hic1, Hipk1, Hnrnpul2, Hoxa5, Hs3st3a1,
Ifngr1, Ift56, Iqch, Irx6, Jag2, Junb, Kcnk4, KIAA0101, KIAA1462, L3mbtl3, Lhfpl1, Lima1, Llgl2, Lrfn4, Lrit2, Lrrc32, Lrwd1, Luzp2, Lyar, Lysmd4, Macrod2, Maf1, Man2b1, Mcm7, Mdfic,
Men1, Mindy4, Mmadhc, Mpdu1, Msc, Msl3, Myct1, Myl4, Myo9b, Ncoa5, Nfs1, Nfyb, Niban1, Nme4, Nmur2, Nos3, Nr3c1, Nudcd3, Nudt14, Obi1, Ocrl, Or51i2, Or6s1, Osbp, P4ha3,
Pdlim1, Pdrg1, Pex11a, Pik3ap1, Pik3r5, Pitx2, Plaur, Plin2, Polq, Polr1h, Polr3h, Pop4, Ppid, Ppp4r3b, Ppp6c, Ppwd1, Prkx, Prpf38a, Prpf39, Ptafr, Ptcra, Ptpn9, Ptrh1, Rab20, Rac2,
Ralbp1, Rbck1, Rbpjl, Rcbtb1, Rcsd1, Rell1, Rgs3, Rnf130, Ros1, Rp9, Rph3al, Rras, Rxfp1, Rxrb, Samd4b, Samd7, Satb1, Sec16a, Selplg, Sfrp4, Sft2d1, Sh3bp4, Sh3gl3, Siglecg, Slc10a7,
Slc30a7, Slc35a4, Slc35a5, Slc49a4, Slc4a10, Slc9a4, Smg7, Snrnp27, Snx30, Sp4, Spib, Spink5, Srp14, Srp54a, Ssh1, Ssr4, Stmn4, Stom, Strc, Stub1, Sumo1, Syngr1, Taf9, Tas1r1, Tbc1d24,
Tbl1x, Tbx3, TCTE3, Tent2, Tfpt, Timm8b, Tmem238, Tmem240, Tmem247, Tmem33, Tmem9, Tmie, Tnpo3, Tox4, Trim56, Trpc4ap, Tsks, Tut1, Ubiad1, Ubox5, Ubxn2b, Uimc1, Uncx, Usp10, Usp13,
Usp53, Vezf1, Washc3, Wdr33, Wnt9a, Wrap53, Wwc2, Wwtr1, Yipf3, Ykt6, Yme1l1, Ywhab, Zbtb33, Zc3h14, Zc3h6, Zfp281, Zfp366, Zfp428, Zfp512, Zfp593, Zfp655, Zhx3, ZNF280B, ZNF648, ZNF790,
Zscan5b

Down-regulated or lower (300):
Abhd4, Acmsd, Actl7b, Adam28, Adamdec1, Adamts6, Adat1, Adi1, Ahsg, Aldh16a1, Amacr, Amy2b, Angel2, Angptl4, Ankdd1b, Ano1, Anxa9, Apof, Armc7, Asb1, Atad5, Atp2c1, Axin1, Axl, Batf3,
Bend3, Btbd16, C10ORF11, C14ORF37, C16ORF52, C1galt1, C20ORF141, C3ORF52, C6ORF118, C8ORF58, Cacna1c, Calr3, Capn9, Ccdc127, Ccdc38, Ccno, Cd302, Cd8b1, Cdkal1, Chst7, Clca2, Clec14a, Cmklr2, Col8a2, Crebzf,
Cyp1b1, CYP2C18, Dclre1b, Dcp1b, Derl3, Det1, Dhfr, Dhrs13, Dhrs7c, Dhrs9, Dlec1, Dnajb4, Dnajc19, Dnm2, Dnmt3b, Dock11, Dscc1, Dsp, Dynlt2b, Eif6, Entpd2, Eri1, FAM127A, Fam184a, Fam3b,
Fars2, Fbxo36, Fbxo5, Fbxw10, Fchsd1, Fermt3, Fkbp9, Flt1, Fpgs, Fxyd4, Gch1, Glb1l, Gli1, Glo1, Gng7, Golgb1, Golph3l, Gp1ba, Gpr139, Gstcd, GZMH, Hacl1, Hhat, Higd1a, Hoxb13,
Hsd17b2, Hydin, Idh2, Ier3ip1, Ift122, Ift52, Ift70b, Immp2l, Impg2, Itih5, Kctd9, KIAA0040, Kirrel2, Klhl32, Klhl34, Klk10, Krtdap, Kyat1, Lair1, Lamp2, Ldlr, Lgals3, Lgals3bp, Liph, Lmod2,
LOC100129924, LOC101929327, Lox, Lpar6, Lpo, Lrat, Lrig1, Lrrc20, Lrrc49, Ly6g6d, Mael, Ebf3, Mark4, Masp2, Mcm8, Mei4, Mepce, Mettl21a, Mid1, Morn3, Mpnd, Mrps11, Ms4a7, Msl1, Mtm1,
Mycbpap, Mylk, Myoc, Nanp, Nans, Napepld, Nat1, NAT6, Neu2, Neurl2, Nfatc1, Nlrp3, Noto, Oc90, Or10c1, Or11h6, OR13C8, Or1m1, Or2ag1, Or52b2, Or52h1, Or8i2, Ostc, Ovca2, P2rx6,
Pabpc4, Pank2, Pappa2, Paqr6, Parva, Pate2, Pax2, Pcbd1, Pcolce2, Pdk4, Pdp2, Peli2, Peli3, Pglyrp1, Pi4k2b, Pik3r4, Pkd2l2, Pknox1, Pla1a, Pla2r1, Plce1, Pld5, Plp2, Pnp, Poc1b,
Polr2b, Ppp4c, Ppp4r1, Ppy, Prss41, Psmg2, Ptbp2, Pttg1ip, Ptx4, Rasip1, Rassf9, Rbbp5, Rbbp6, Rbp3, Rcbtb2, Reep4, REG1B, Rhoc, Ric8b, Riok2, Rlbp1, Rnf216, Rsu1, Rubcnl, S1pr2,
Sall4, Sardh, Scpep1, Sema7a, Serp1, Sfr1, Slc25a15, Slc26a5, Slc30a10, Slc33a2, Slc34a1, Slc35a3, Slc39a12, Slc5a8, Slc6a14, Slc6a4, Slc9a8, Smpd2, Smtn, Snupn, Spag6, Spmap2l, Stk31, Ston2, Styxl1,
Sycp2, Tada2a, Taf4b, Tas2r142-ps5, TAS2R60, Tasp1, Tcf7l1, Tchp, Teddm1a, Telo2, Thumpd1, Tm4sf20, Tmcc3, Tmco1, Tmem17, Tmem186, Tmem53, Tnfsf13b, Tnip3, Trim31, Trim50, Trim9, Trnt1, Trpm5, Tstd2,
Ttc16, Ttc34, Ttc38, Ttll12, Txnrd3, Ufc1, Upk3a, Upk3b, Uqcrq, Usp42, Vcl, Vps50, Zbp1, Zbtb49, Zbtb5, Zfand2a, Zfand2b, Zfand5, Zfhx3, Zfp263, Zfp276, Zfp82, ZNF205, Znrf4, Zscan10
